Transcription factor: SOX9 (SRY-box transcription factor 9)
Species: Homo sapiens
Database: DoRothEA
Confidence scale: A (highest, curated) to E (lowest, predicted from motifs or co-expression)

Confidence A, negative mode of regulation (1):
- PRAME (PRAME nuclear receptor transcriptional regulator)

Confidence A, positive mode of regulation (12):
AMH, CDKN1A, CEACAM1, CLDN7, COL9A1, COMP, HAPLN1, HES1, MATN1, MIA, NKX3-2, RGR
